lateral mesodermal cell differentiation
Homo sapiens, miEAA, miRPathDB GO Biological process mature

microRNAs (1):
- hsa-miR-573
